GO term: sigma factor activity
Species: Escherichia coli K-12
Database: Gene Ontology annotations
Description: Sigma factors act as the promoter specificity subunit of eubacterial and plant plastid multisubunit RNA polymerases, whose core subunit composition is often described as alpha(2)-beta-beta-prime. Although sigma does not bind DNA on its own, when combined with the core to form the holoenzyme, the sigma factor binds specifically to promoter elements. The sigma subunit is released once elongation begins.
Identifier: GO:0016987
Synonyms: core DNA-dependent RNA polymerase binding promoter specificity activity; DNA-dependent RNA polymerase promoter selection factor; sigma transcription factor
Parent terms: is a DNA-binding transcription factor activity
Aspect: molecular function
Evidence codes: IBA biological aspect of ancestor; IDA direct assay; IEA electronic annotation

Genes annotated directly (7):
- fecI (RNA polymerase sigma factor FecI): enables, IDA PMID:8596456; IEA; IBA
- fliA (RNA polymerase sigma factor FliA): enables, IDA PMID:19400790; IEA; IBA
- rpoD (RNA polymerase sigma factor RpoD): enables, IDA PMID:4882047; IEA; IBA
- rpoE (RNA polymerase sigma factor RpoE): enables, IEA; IBA
- rpoH (RNA polymerase sigma factor RpoH): enables, IDA PMID:6380765; IEA
- rpoN (RNA polymerase sigma factor RpoN): enables, IEA
- rpoS (RNA polymerase sigma factor RpoS): enables, IDA PMID:8218173; IEA; IBA
